Organism: Caenorhabditis elegans
Source: TFLink, small- and large-scale evidence

Targets (130):
abcf-2, ant-1.1, apb-1, ash-2, atad-3, atp-1, attf-2, bag-1, cap-2, cbp-1, cct-1, cct-8, cdc-48.1, cdk-5, cept-2, cids-2, clsp-1, cnk-1, col-38, cox-5A, cox-6B, ctf-4, cyc-2.1, dnj-28, dpm-3,
drr-2, eef-1A.1, eef-1G, eef-2, eel-1, egg-5, egl-30, eif-3.C, eif-6, ekl-4, farl-11, fbxb-58, glt-3, gmps-1, gpap-1, gtbp-1, his-1, hsp-1, hsp-60, hsr-9, htz-1, icd-2, ifet-1, iff-2, ins-39,
kbp-4, kel-3, lin-53, lin-54, lin-7, mcrs-1, mdt-19, mex-1, mig-5, mog-4, mtcu-2, ndk-1, nhl-2, npp-3, nra-2, nrde-2, nspc-17, ntl-11, par-2, pbs-1, pbs-2, pck-2, pfd-1, phip-1, pinn-1,
puf-9, rab-18, rab-7, rbc-2, rbg-3, rfc-4, rheb-1, rpa-2, rpl-11.2, rpl-12, rpl-15, rpl-18A, rpl-3, rpl-35, rpl-35A, rpl-36, rpl-37A, rpl-4, rpl-41.2, rpl-5, rpl-6, rpl-7A, rpn-11, rps-12, rps-14,
rps-15, rps-19, rps-20, rps-21, rps-23, rps-27A, rps-28, rps-3A, rpsa-1, rsl-24D1, sec-15, sec-61.B, sec-61.G, set-16, set-21, set-26, ska-3, spk-1, sqd-1, supr-1, tag-340, tasp-1, tba-2, top-2, trap-3,
twk-5, vig-1, wapl-1, wrb-1, wwp-1

Transcription factor: zfp-2 (Zinc finger protein zfp-2)
